Organism: Danio rerio
Source: Alliance of Genome Resources disease annotations
Evidence codes: IEA electronic annotation

Associated genes (1):
- ift57 (intraflagellar transport 57 homolog (Chlamydomonas)): implicated via orthology, IEA based on IFT57 (Hsa)

Disease: orofaciodigital syndrome XVIII
An orofaciodigital syndrome that is characterized by short stature, brachymesophalangy, pre- and postaxial polysyndactyly, and stocky femoral necks, as well as oral anomalies and dysmorphic facial features that has material basis in homozygous mutation in the IFT57 gene on chromosome 3q13.
Identifier: DOID:0060961
Synonyms: IFT57-related condition; OFD18; OFDS XVIII; Oral-facial-digital syndrome type 18; Oral-facial-digital syndrome, type XVIII; Oral-facial-digital syndrome with short stature and brachymesophalangy
Parent terms: is a autosomal recessive disease; is a orofaciodigital syndrome
